microRNA set: RP11-400F19.18
Species: Homo sapiens
Database: miEAA, NPInter precursor

microRNAs (2):
hsa-mir-107, hsa-mir-6838
